# transmembrane receptor protein serine/threonine kinase binding (GO:0070696)

Organism: Danio rerio
Source: FishEnrichr library GO Molecular Function 2018
Set type: genes annotated to a Gene Ontology molecular function

Genes (9):
bmp5, bmp2b, bmp7b, bmp7a, tdgf1, bmp6, bmp2a, bmp4, bmp8a
